microRNA set: NONHSAG033708
Species: Homo sapiens
Database: miEAA, NPInter mature

microRNAs (19):
- hsa-miR-136-3p
- hsa-miR-141-3p
- hsa-miR-186-3p
- hsa-miR-200a-5p
- hsa-miR-202-3p
- hsa-miR-204-3p
- hsa-miR-205-5p
- hsa-miR-211-3p
- hsa-miR-300
- hsa-miR-362-5p
- hsa-miR-372-3p
- hsa-miR-373-3p
- hsa-miR-376c-3p
- hsa-miR-381-3p
- hsa-miR-423-5p
- hsa-miR-500b-5p
- hsa-miR-532-3p
- hsa-miR-6835-3p
- hsa-miR-6866-3p
